Methionine iModulon
Escherichia coli K-12 MG1655, iModulonDB, dataset precise1k

Regulator: MetJ
Function: Methionine transport and biosynthesis
Category: Uncharacterized
Overlap with the known regulon: precision 52%, recall 73%
Method: independent component analysis of an RNA expression compendium
Expression variance explained: 0.67%

Member genes:
- metQ (b0197): L-methionine/D-methionine ABC transporter membrane anchored binding protein [Inorganic ion transport and metabolism]
- metI (b0198): L-methionine/D-methionine ABC transporter membrane subunit [Inorganic ion transport and metabolism]
- metN (b0199): L-methionine/D-methionine ABC transporter ATP binding subunit [Inorganic ion transport and metabolism]
- mmuP (b0260): S-methyl-L-methionine transporter [Amino acid transport and metabolism]
- mmuM (b0261): homocysteine S-methyltransferase [Amino acid transport and metabolism]
- hcxA (b0599): hydroxycarboxylate dehydrogenase A [Energy production and conversion]
- ybdL (b0600): methionine-oxo-acid transaminase, PLP-dependent [Amino acid transport and metabolism]
- yddB (b1495): putative TonB-dependent receptor [Inorganic ion transport and metabolism]
- yddA (b1496): ABC transporter family protein YddA [Inorganic ion transport and metabolism]
- cspB (b1557): Qin prophage; cold shock-like protein CspB [Transcription]
- metK (b2942): methionine adenosyltransferase [Coenzyme transport and metabolism]
- metC (b3008): cystathionine beta-lyase/L-cysteine desulfhydrase [Amino acid transport and metabolism]
- yghB (b3009): DedA family protein YghB [Function unknown]
- metR (b3828): DNA-binding transcriptional dual regulator MetR [Transcription]
- metE (b3829): cobalamin-independent homocysteine transmethylase [Amino acid transport and metabolism]
- yiiX (b3937): putative lipid binding hydrolase [Function unknown]
- metJ (b3938): DNA-binding transcriptional repressor MetJ [Transcription]
- metB (b3939): O-succinylhomoserine(thiol)-lyase/O-succinylhomoserine lyase [Amino acid transport and metabolism]
- metL (b3940): fused aspartate kinase/homoserine dehydrogenase 2 [Amino acid transport and metabolism]
- metF (b3941): 5,10-methylenetetrahydrofolate reductase [Amino acid transport and metabolism]
- metA (b4013): homoserine O-succinyltransferase [Amino acid transport and metabolism]
